growth plate cartilage development
Macaca mulatta, Gene Ontology annotations

The process whose specific outcome is the progression of the cartilage that will provide a scaffold for mineralization of endochondral bones as they elongate or grow.

Identifier: GO:0003417
Parent terms: is a cartilage development involved in endochondral bone morphogenesis; is a connective tissue development; part of endochondral bone growth
Child terms with annotated genes: growth plate cartilage chondrocyte differentiation (4); growth plate cartilage chondrocyte proliferation (3)
Aspect: biological process
Evidence codes: IEA electronic annotation

Genes annotated directly (1):
- NPR2 (natriuretic peptide receptor 2): involved in, IEA

Further genes annotated to more specific terms (5):
SOX9 ATF2 NPPC CER1 RARG
